STAT family protein binding
Macaca mulatta, Gene Ontology annotations

Binding to a member of the signal transducers and activators of transcription (STAT) protein family. STATs are, as the name indicates, both signal transducers and transcription factors. STATs are activated by cytokines and some growth factors and thus control important biological processes including cell growth, cell differentiation, apoptosis and immune responses.

Identifier: GO:0097677
Synonyms: signal transducers and activators of transcription family protein binding
Parent terms: is a RNA polymerase II-specific DNA-binding transcription factor binding
Aspect: molecular function
Evidence codes: IEA electronic annotation

Genes annotated directly: enables, IEA (5):
- EP300 (E1A binding protein p300)
- PTPRT (protein tyrosine phosphatase receptor type T)
- SPI1 (Spi-1 proto-oncogene)
- DTX3L (deltex E3 ubiquitin ligase 3L)
- PARP9 (poly(ADP-ribose) polymerase family member 9)
